GO term: phosphatidylinositol-3,5-bisphosphate phosphatase activity
Species: Dictyostelium discoideum
Database: Gene Ontology annotations
Description: Catalysis of the reaction: 1-phosphatidyl-1D-myo-inositol 3,5-bisphosphate + H2O = 1-phosphatidyl-1D-myo-inositol phosphate + phosphate.
Identifier: GO:0106018
Parent terms: is a phosphatidylinositol bisphosphate phosphatase activity
Child terms with annotated genes: phosphatidylinositol-3,5-bisphosphate 5-phosphatase activity (1); phosphatidylinositol-3,5-bisphosphate 3-phosphatase activity (3)
Aspect: molecular function
Evidence codes: IDA direct assay

Genes annotated directly (1):
- DDB_G0269272 (hypothetical protein): enables, IDA PMID:35186938

Further genes annotated to more specific terms (4):
DDB_G0289853, DDB_G0289857, DDB_G0289807, DDB_G0281427
